Organism: Homo sapiens
Source: Harmonizome dataset JASPAR Predicted Human Transcription Factor Targets 2025
Set type: transcription factor
Association: target gene-transcription factor associations predicted using known transcription factor binding site motifs
Measurement: association by computational motif search

Genes (2500):
AKAP17A, H4C15, H3C7, CST8, MSR1, OPN1MW3, PRR23D2, OR8H2, SLC38A1, ZRANB1, DLC1, GYPE, ITGA10, PP2D1, TAAR8, TUSC3, CD163, CD200R1, GPR21, YY2, HTR3E, OR4K17, EVI5, OR4C6, OR9K2,
SLC5A12, SLC13A1, BUB1B-PAK6, POSTN, FCRLB, MMP12, OR8H3, CREB5, ABCA10, OR6C6, PCDHGA9, PCDHB14, OMD, OR8G1, CLRN3, PFDN4, TMEM212, API5, ZFAND2B, OR2L5, GMNC, OR8U1, MEF2C, TSPAN19, LRRIQ1,
FABP9, DUSP28, PSMA7, KLB, PTPRQ, LURAP1L, OR5T3, FABP2, OR52N4, PRPSAP2, OR5D16, TRIM49D2, OR2G6, CTR9, CFI, TMPRSS11B, SNX2, IBSP, ARTN, CCDC172, ZNF620, RGS18, ZNF619, ASMT, LRRC37A3,
UBE2E3, NLRP4, SPMIP7, DOT1L, COPS2, PDK4, ETFRF1, SLC25A46, UBA3, OR4K14, ZNF117, ERV3-1, IGSF5, TRIP4, PCLAF, MRPL48, KIF2B, RBM33-DT, DDI2, RGS1, IFNE, TAX1BP1, KIAA0408, PDE8B, ADH7,
EIF4EBP2, RNASE9, DNM3, OR7C2, CLDN12, OR4L1, ASB4, OR5L2, ASB14, SMARCAD1, SLCO1B3, SPTA1, OR4K2, CYLC2, EPYC, WFDC11, PCDHA6, GPRC6A, OR2M3, IQCJ, PLN, AFF1, HEPACAM2, GNAO1, CRB1,
OR6C3, FASLG, OR8J3, DCAF8L2, OR4S2, ZC3HAV1, GPHRA, PRR27, CSN1S1, DEFB112, OR2L2, HEPH, IL5, PTHLH, OR5D18, TMEM209, RNLS, TMED7-TICAM2, AICDA, VWA2, KLRC2, OR5AL1, SUCNR1, DYDC2, PCYOX1,
MARCHF2, FUT5, TM4SF20, H2BC4, TRIM48, TMEM17, OR4Q3, SPATA7, PCDHA3, ODAM, AKR1C1, OR2A25, KLRF1, TENT2, AGFG2, GPR141, FGF12, DNAI7, FAABTP, ASB11, ENTHD1, TRAFD1, OR52A1, CYP7A1, OR4N2,
RFPL4AL1, RFPL4A, PMF1-BGLAP, NIPSNAP3A, LIPI, GOLGA8N, SPRYD4, ETNK1, OR10K1, NDEL1, CPA5, FNDC7, HECA, TRIM64, KLHL41, OR10AG1, OR2L13, TAS2R10, CUBN, TSPAN6, PITRM1, SPATA9, LRRC69, LRRC70, TMPRSS11F,
ICE1, SCYL2, MIPEP, GSTA5, SULT1E1, GFRA1, CAPN7, COL14A1, IGSF6, OR2L3, GLRX2, FUNDC2, ADAM20, XPOT, DSCAM, PMEL, IMMP1L, PM20D2, FYCO1, RRH, GLMN, SLCO1B1, OR4K5, COBLL1, SOSTDC1,
PSKH2, S1PR1, IL9, TFEC, PGC, PLCL2, WDR41, SCN3A, TMEM156, PM20D1, CRYGS, HTR3B, OR5M3, STRIT1, OR13G1, TECTB, OR5K3, CMC2, OR10G8, OR4Q2, SPDYE8, GALNTL6, LHX8, COL28A1, CDC42SE2,
CXCL8, RXFP2, PCDHB12, MLPH, MALRD1, FIBIN, RAP1B, DTNA, NECTIN3, NOX3, DCBLD1, CSNK2A2IP, SLC18A1, CCDC7, KRTAP21-2, OR2T12, OR13A1, PIK3C2G, OR10G4, DEFB105A, DYNC2H1, CEPT1, TMPRSS11A, SNX24, ABCA9,
CYLC1, DMAC1, SUPT20HL1, PXDNL, SCHIP1, ZNF784, SPATA6L, MYRFL, OR1L4, PCDHGA10, CTSV, ROS1, PCDHA11, ZNF417, OR5AS1, DTD1, RBM14-RBM4, TRAK2, SHOC2, DGKB, ARHGEF18, EPC1, DACT1, GYPB, MOCS2,
PRDM9, TMEM39B, GNAT3, OR6F1, PRAMEF26, NYAP2, TLR1, TLR6, MRPS30, EBAG9, CCNB1IP1, OR5P3, CTLA4, SNCAIP, RIC8B, HSFY1, ZBTB33, CWC27, OR4C11, SCML4, TARP, IDS, BPNT1, OR5T2, SLC15A5,
ZMPSTE24, ELMOD1, HYAL4, CPNE2, TRAPPC3L, WDR76, MFAP1, RRAGB, ABCB1, CCDC152, GMNN, GABRA1, KRT24, DTHD1, OR10K2, ANKUB1, ZBBX, OCLN, CATSPERB, UBN2, SRI, CHGA, OR1Q1, DDX60L, ZNF681,
GNL3, DLX1, IL15, TRPM8, GPA33, GRIA1, DUXB, GJA8, SLC9A4, NPVF, FMO4, DEFB130A, FAM240A, SSU72L6, LRRN3, GJE1, MSRB3, CR2, CNTNAP2, CD200R1L, CRYAB, VPS72, L3MBTL1, PRKG2, ALG13,
CEACAM21, ARHGEF26, CXXC4, MYH15, ZNF585A, TRPC1, PCDHA10, ZNF536, ACY1, PCDHGA7, HESX1, DEFB114, OR5I1, CENPF, GYS2, OR8I2, EYS, CCNG1, LEKR1, MYPN, SPRY1, CTAGE8, LRRC19, UGT3A1, AGR3,
HTR4, ANGPTL3, OR5AR1, OR10A3, KRTAP22-2, CSGALNACT2, RSPH4A, SELENOI, DEFB119, NME9, IL36RN, VLDLR, NAPG, PSMC2, COL5A2, TOX4, STX19, DLGAP5, EHHADH, AGXT, EVI2B, EMB, TSLIG3B, COPS3, MAB21L2,
GABRG1, OR8K1, SUCO, CENPW, DPYD, CORT, CABLES1, OR11H7, ALG10B, OPN3, ZNF444, FAM240B, OR4M2B, OR2M2, ABCB5, RNF125, PCDHGB7, CLCA4, BCAS4, CLEC2D, DSPP, OR4P4, OR10A7, TNKS, CFHR3,
PCDHB15, NUBP2, OOSP1, OSTN, IGSF23, SMIM30, ELP4, KLHL15, PTPN22, POLR3B, CYSLTR1, DAPK1, APOH, PLGLB1, SLITRK6, TUBD1, ANKRD30B, LCOR, OR1A2, PPP1R9B, KLRK1, TMPRSS11E, ITFG1, LACTB2, ANO5,
RADX, H2AC11, OR5T1, MANBAL, A1CF, SLC26A3, SLC35F4, XIRP2, EBLN2, OR2T10, OR8H1, OR51F1, CD83, ADAM28, SPINT4, FAM110A, PPARG, OR4N5, OR8D1, CCR2, OR6C68, MGAT4C, OR56B2, ZNF596, OR10Z1,
CEP290, PTPRC, SOCS4, SPRR2E, YAP1, RTL8C, SLCO1B3-SLCO1B7, SCPPPQ1, OR52J3, FKTN, ASB15, SBDS, MANEA, DIRAS3, OR6C65, NXPE1, ANXA10, ZNF728, ATXN7L3B, OR4C45, DEFB126, SLC16A7, OR2A14, IQCF1, CPA4,
CCR8, CPAMD8, CEP128, BMX, CARD8, KCTD4, B3GNT5, GLRA2, CTNNB1, CSTL1, FPR1, B3GLCT, OPRPN, CPHXL, TRIM51, DPH2, NACA, GAR1, TRIM24, SULT1C4, CSTF3, NLRP11, PRAMEF6, SPINK13, OR1L8,
GPR52, SACK1B, SERTAD4, UTP20, LRIT3, ARHGEF33, VN1R5, PCNX4, SAMSN1, OTP, PLCL1, PROSER2, OR56B4, ABCA6, TCEAL4, NUDT15, SPINK6, FFAR2, ZNF280A, VN1R1, ZNF595, TEKT3, PCDHGA5, OR5D14, KRTAP19-8,
ACBD7, ELMOD2, TSHR, CASP8, CARD18, AGTR2, LIX1, AP1AR, EIF2S3B, ZPBP, GPC6, EFCAB5, SPIRE2, MORC1, FAM47B, PAFAH1B1, MSANTD3-TMEFF1, SPNS1, PNKD, OR5K4, BBS12, AMY2B, GLIPR1L1, VDAC3, YJU2B,
ARL14EP, CLVS2, PCDHA9, AASDHPPT, EPB41L1, OR6C74, OR6C76, ZNG1B, OR4F15, BRIP1, DNAJC12, OR5J2, MARS2, ANTXR2, PSKH1, CLDN34, OR4C16, NTMT2, PNLIP, TTC12, SNX31, TARS2, NSUN7, ZNF486, SENP8,
SCG2, ZNF90, RNF212B, SPTAN1, IGIP, CDRT4, MROH9, RASGRP3, SLC22A9, SLC23A1, OAS1, COG3, COPS5, MSANTD3, CACNG8, OR4F17, RIPOR1, C6orf89, OR6Y1, ZMAT4, FAM47E-STBD1, TMEM225B, HLA-DQB2, ZNF519, SALL4,
RASSF6, OR8S1, TBL1X, MTR, NKAPD1, INVS, MAGOHB, TVP23C-CDRT4, ITGAV, STARD3NL, OR14J1, NDNF, MPV17L, TRIM22, FRMPD4, VANGL2, GOLGA1, PEX7, CLEC17A, TRPA1, GOLGA8T, GOLGA8H, GOLGA8J, MS4A1, OR5L1,
NDUFA8, NBPF19, CDKL4, FKBP14, ACSS3, HLA-DMB, TRIM6-TRIM34, DEFB107B, CERKL, HDAC1, OR1B1, BPIFC, MACC1, CDC73, ERMP1, HMSD, DMAP1, SNRPN, OR5H6, IDO2, GZMH, OPN5, AP5M1, TMEM126A, MYH1,
MYH4, EIF4H, BRD3OS, SUGCT, FAM204A, DCD, NFATC4, PCDHGA3, ERMN, DEFB110, AGBL5, GRWD1, HTN3, STRADB, RNASEL, NUDCD1, ZNF664, TMEM176B, COL4A6, COL4A5, TAS2R9, KRTAP2-2, PSMB1, HFE, DCN,
PAGE5, EED, PFKM, RBMXL2, OR9Q2, ZNF670, ZFP69, ZNF292, SAYSD1, THEMIS, RNF133, CMTR1, TM4SF4, UGT1A5, FCGR1A, BCAP29, OR2J1, BAZ1A, MRPL58, TRIM51G, SRD5A3, LGALS9C, INSL5, PAG1, ANKRD44,
SLC16A9, CD1E, DYRK1A, LRRTM3, RB1CC1, IL38, SLC2A2, KCTD6, NUDT19, CYTIP, ZCCHC8, OR6N1, TDRKH, CHURC1-FNTB, RTTN, FCER1A, MGA, RRM2, SMR3A, KRT222, SPATA31E1, THADA, PALMD, MPZL3, ACSM4,
FLG2, BCAS2, IL34, EI24, CD101, SMTN, OTOL1, SGCG, FAM216A, MRO, MAGED2, SERF1A, SERF1B, GIMAP2, HECTD2, ADAD1, ASPN, FOLR2, OR4K1, BLK, GLYAT, TPBG, CD163L1, FGL1, TRIM13,
TRPS1, KLRC1, CCDC116, FIGN, ATP12A, SIN3A, CXCL11, DMXL1, CASP10, NPIPB11, PBRM1, OR2D3, POU2F1, TOR1AIP1, VSIG2, MRNIP, ASDURF, DEFB130B, SPATA13, ILDR2, TDRD15, ATP6V0A1, ZNF677, MAEL, SLITRK1,
THEM4, IFNG, CTIF, FBN2, GTPBP1, ARHGAP11B, PDE7B, SLC35G1, FAM24A, CFHR4, CLEC3B, BEST3, MS4A3, PAPOLG, HRNR, H4C7, SORBS3, SLC25A38, ZIM3, PDHX, PRKDC, OXSM, ZNF789, CCDC54, TYRO3,
SEC11C, UFM1, ZNF212, FUT9, ZNF737, SLC38A11, PCDHGA12, CNDP2, TDO2, OR2B11, THSD1, SGK3, PBOV1, HNRNPA1L2, FETUB, OR6M1, OSBPL9, OR5K2, PDCD2L, ENAM, RBBP6, COL4A2, IL12RB2, CCDC81, OR6C2,
SLAMF7, SLC11A2, CTNNBL1, TNPO1, CFC1, GCG, PROC, VDAC2, ANO3, PKD2L2, TMLHE, MYH8, A4GNT, YPEL2, C3AR1, HAO1, PHF24, FLACC1, WASH8P, GSTA1, GSTA2, PAMR1, MC2R, LDHD, GRAMD2B,
SIDT1, DMRTB1, CTSS, RPTN, SMIM19, RIPPLY2, DCTN6, VWA8, MAT2B, TCEANC, ALAS2, APPL1, PUS3, AGPAT4, CEP41, RNASE3, RNASE2, SNTG1, TMC1, CRY2, ARSF, DRAM2, PCDHB3, TIPARP, MEP1A,
SLC22A10, OR4N4, PRRG4, OR4F6, PRKCH, ZCCHC13, UTS2, OR52E1, SLC48A1, USP43, TMPRSS3, OR2T8, GORAB, SLF1, OR4N4C, IGBP1, KRTAP19-4, ATP6V0A4, BPIFA1, KCNJ13, RERGL, MAVS, SETD1B, KRTAP4-4, SLC22A7,
ITIH2, TAS2R13, TRPC6, OR10C1, DDIAS, OR5M1, STS, SEC23B, IL31RA, MRPL9, DEPTOR, KIFAP3, TCP11X2, OR8B12, NBPF4, CHRFAM7A, SZT2, PPIP5K2, MED8, HIGD1B, ZNF518A, OR2B2, GIN1, TLR8, PCBP2,
MAGEB17, PPP1R36, CXCL13, CFH, FBXO16, CDADC1, HLA-A, HMBS, FANCG, PLEKHF2, TRAPPC8, EPGN, IL13, ATAD1, RNASE12, SLC7A9, PRAMEF11, CTAGE15, ZNF546, ZBTB35, KCNK2, PCED1B, MRPL47, SLC40A1, CLK4,
MGST1, DEFB113, TSACC, PIN4, LIMK1, SCAP, CHD7, MPZ, OR51L1, CA13, HAUS6, FANCD2, XKR9, LMO7, PPP1R10, NCF1, PCDHB4, OR4K15, ADAM32, OR52H1, UPK3B, LDHA, GJA9, FAR1, OR11A1,
TEK, ZNF687, ARL14EPL, HTR3A, IMPG2, ZNF608, GPR32, DPY19L4, HAO2, NBDY, MRE11, GARS1, PHOX2B, ZNF112, PDK2, GOLGA8B, OR2T33, WIF1, KDM2B, PCDHGA1, IL20RB, CMC4, FAM174B, TAF2, KMO,
GEMIN2, KCTD3, TNMD, ZNF93, EYA4, PCDHGA11, SDC2, JCHAIN, CCDC38, TNIP3, GABRA2, MEF2B, DET1, IL17RD, CRISP3, TNFSF15, YOD1, PPARD, RFK, BTN3A2, OR6C70, LDHB, MICAL1, ACOT1, PCDHA4,
CCR6, OR51B2, SP140, UBLCP1, SLC9A9, SEMA3A, OR2L8, RFXANK, CCDC66, TRIM39, GBP2, CEP162, CD2AP, SLC7A13, MTRES1, PLAAT2, BORCS8-MEF2B, AGAP4, RNF128, DDHD2, ANKFN1, NXNL2, LMNB1, CLPSL2, APOL3,
LRRC31, ZFP30, KRTAP4-2, HFM1, FAM110B, CRIPT, RGPD1, OR2J3, TMEM191B, TGIF2LX, PTX3, MAGEB16, PPP3R1, SUCLA2, GRXCR1, SPDYE18, CLDN10, IARS1, PYDC5, VEGFD, VPS13A, IQCJ-SCHIP1, INPP4A, SERPINI2, OR4K13,
UGT2B10, NOX1, TRDMT1, SMC4, MYL1, GLIS3, VPS26A, OR13C5, NME4, ANKEF1, LRRD1, MYH10, BICRAL, GPR149, PLA1A, CUZD1, PCDHGA6, HSD17B3, TFAM, BNIP3L, WFDC13, ZNF766, NMS, RASSF8, ZNF43,
NPM1, USP20, CUL4B, MIER3, GTF2IRD2B, PLAUR, MECP2, CCDC18, TRIM60, RSPH14, GDF5, OTOR, SLC25A31, OR4D1, POC5, KDM1A, SPATA18, EPHA3, FGB, ABHD5, LPL, ZNF614, BAAT, PIBF1, ZNF14,
FAM153A, RUNX2, ST3GAL6, DNAL1, EDARADD, TIA1, FDXACB1, NTS, GASK1B, TEX46, F13B, TUBAL3, CFAP91, OR2K2, MKRN2OS, EXOSC10, CDPF1, NUP155, FUZ, GLT6D1, RPP14, ZNF66, KCNH7, LYZL1, PIAS2,
LPA, TPH2, PBDC1, PPP1R7, TSFM, MOGAT1, PPP2R3B, TMEM71, RPUSD3, SPRR1A, MITD1, OR2W3, VAMP7, FABP4, HADHB, RUNDC3B, SERPINE3, SLC35G6, RPL11, MYH14, MRPL30, RDH8, COL3A1, RBL2, PRRC2A,
ST6GALNAC5, FZR1, HTD2, PALS2, GALNTL5, NEIL1, LRRC17, SLCO1A2, PKIG, ARG2, RAD51B, AS3MT, OR51F2, HLA-E, PLA2G1B, PRDX1, MMRN1, ZC2HC1B, SCIN, BFSP1, CRYGA, PLK4, MYCT1, OR5K1, CTHRC1,
SPINK5, OR5B12, NELL2, KLRC3, SWT1, SACS, AKR1E2, CFTR, DSTN, ZMYM4, ZNF221, DNAAF4, CCDC200, OOSP4B, LRTM3, TPD52L3, C8A, TRMU, SMR3B, S100Z, RNF220, RFC3, OR51Q1, ATP6V0D2, ZNF821,
SLCO1C1, AP3S2, NPL, CPSF4, RPL14, BRSK1, SELENOP, RTL9, PLPPR2, FERRY3, FGG, NXF3, ANK2, OR2B3, OR6N2, CDH19, CT83, ZFHX4, FANCC, CHCHD2, SCO1, TAAR9, UNCX, OR9I1, LPAR4,
OR2AP1, CLPSL1, MFN1, GNG11, PCGF6, METTL2B, IFNAR1, MAPRE2, NKAPL, APOOL, ZNF124, SAMD9L, FOXC2, GRID2, CDC42EP3, SMU1, GLRB, ERCC1, POLR3F, RPL4, LYG2, ACAD10, WFDC10A, IQCB1, LUZP2,
REPIN1, SPINK14, GUCY2D, DUSP12, CASP1, KRT23, UGT1A3, LYRM7, GPR87, NEBL, MTFP1, TUT7, ETFBKMT, CMKLR2, FTCDNL1, FOXN3, LSM6, DBR1, POLN, APBB2, JAK2, GLRX5, PIH1D2, EFCAB3, ZNF708,
FBXO38, PRSS56, SLC24A4, GEMIN8, OR10G3, ZFP37, RAVER2, PLXNA4, OVCH2, CHD1L, HAUS3, CA1, HSD3B2, PCDHB6, CD40LG, HINT3, RBBP5, MTMR9, SYK, SEMA4B, SEPTIN14, RARS1, WDCP, ITPRID1, CADPS2,
TSPAN13, IFI35, ZNF674, BDNF, WASF2, PRPS1L1, GLIPR1L2, TMEM165, SMPD2, OR4A47, ASXL3, HLA-B, SLC38A9, CHIC1, FANCL, PPIG, BROX, C8B, BMPER, RMDN2, DENND1C, ALMS1, MUC15, CDKN3, XRRA1,
GABRR2, PCMT1, FATE1, EHF, ZNF2, GLYATL3, NANS, GULP1, CLEC7A, PRKG1, PMEPA1, PLGLB2, PPFIBP1, FSTL5, NFAT5, MED23, UQCRH, GABRG2, TTC36, OR10G7, PPP1R12B, IL33, SERPINC1, POLM, POLR1B,
DHRS9, NMUR2, CLCN5, MPG, FAM216B, DDX27, GNAS, GIMD1, TPX2, ICOS, SEC24C, ELK4, COX15, FGFR4, BRINP2, OR13D1, TMEM63B, CYLD, CCZ1B, TBR1, CACNA1D, AMTN, SCARB1, PCDHGB3, TTC39C,
DHDH, OR51A7, IL22RA2, CUTC, ATP11C, LCE1F, ENPP3, TMPRSS11D, MBNL1, MS4A6E, NEO1, TAS2R39, CLTC, LIPK, PCDHA5, PTP4A1, S100G, KRTAP6-2, TMEM178A, HIVEP2, NPIPB6, ZNF705A, OR51M1, MCM3AP, ABCC10,
RBL1, SPCS2, CLDN14, AK5, GPX8, SULT1B1, MIX23, PRXL2A, SGF29, MINDY2, GALNT17, CFAP73, SSU72L5, OR5D3, GOLGA8Q, CASQ1, NAT9, CHMP6, FUT2, GFRAL, GFM2, CDCA7, NSA2, APBB1IP, ITM2B,
ZBTB8A, SAP30BP, TSPAN33, CELA2B, IPO5, SLITRK5, SULT1C3, AGPAT5, OR2AE1, NEUROD6, DHRS2, TCEAL2, ZNF879, CPLX4, ADH6, ERC2, OR5V1, RFTN2, ZNF235, OR5F1, UQCRHL, KCNJ2, CRISP2, MS4A4E, PDE6H,
EDA, RALGPS2, ARID2, ING4, FBXW10, RECQL5, PCDHGC4, PYROXD1, TRIM49C, ZSCAN30, RPS8, SELENOK, H3-3A, GARIN4, SPATA31F1, DORIP1, KRTAP2-3, PTPMT1, MACROD2, SYT1, SKA3, IL26, SERPINB8, ERVV-1, KLHL10,
ALDH1B1, COX7A2L, ROCK2, SMIM18, HSD17B2, SSR3, PAGE2, ARL2BP, HOOK3, PRAMEF12, ZMIZ2, OR10R2, CXCR2, OR9A2, RPGRIP1L, PREX2, SUPT20H, NPAT, PCDHGB5, PCDHGB4, NEK4, KRTAP21-3, HTR2A, TM9SF4, KPNA2,
ZKSCAN1, NOP56, USP30, KIAA0825, ARGFX, PSMA4, TMPRSS15, CHP2, XPR1, MEST, SS18L2, ZNF396, JAM3, GALNT3, NEUROD1, MRGPRX3, ACADM, KRTAP13-4, G6PC2, KRTAP4-9, BSPRY, MPP2, LPGAT1, BMP4, TAS2R16,
TRIM42, TRDN, AOX1, DIMT1, PRODH, ZNF554, NDUFA9, SDCBP, OR2W1, MYOM2, FCRL5, SNX1, SNX7, DLAT, TUBB6, GJA10, NME5, ATG10, FDX1, TMEM244, PRODH2, UGT1A4, ZEB2, AIG1, SEZ6,
OR8A1, SLC26A2, ST13, LY86, IPO11, LRGUK, AKAP3, TAS2R7, ANGPT2, GDA, NT5C3A, DNASE2B, STXBP3, KRTAP23-1, RABEPK, ZNF770, OR6K3, OR6K6, RARS2, TMEM41A, ORC3, POP5, CNGA3, MRPS35, MFSD1,
SERPINA7, SHROOM3, OR2T6, BMP10, UFL1, TRPC7, STATH, BORCS7, CIAO2A, PPP4R3C, CCDC196, TMEM272, CENPVL1, H3C13, ZNF892, LRIF1, MGP, PI3, LRRK2, CAPZA2, P2RY12, HMHB1, OAZ3, SCFD1, BTNL2,
CTNNA3, MANSC1, TFAP2D, SCGB2A2, FER, OR10G9, WNT5B, ABRACL, DNAH11, CLCN3, HYDIN, DPPA4, TRIM43, B3GALT5, FMN2, NNT, ATG12, EPC2, WDTC1, CASP4, KITLG, IMMT, DEFB103B, PIGB, CPED1,
RTCA, PCDHB13, PRRG2, ENY2, MYOT, KRTAP15-1, OR10X1, SF3B5, OR9G9, HOXC12, ARID1B, MACROH2A1, GET1, NUDT4B, ALKAL2, GUCA1ANB-GUCA1A, GSDMB, INSL4, AZIN1, RMND1, PHF3, ZC3HC1, CDY1, SMAD5, CAV1,
UGT3A2, SMNDC1, EXOSC2, CCDC28A, DNAJB6, PRCP, TMEM52B, SRPRB, FGF7, RPL38, ZNF718, TCHHL1, OR2J2, CCDC141, MRPL50, DDX42, ADO, RHOF, CDY2A, ACR, PTPRM, APOBEC1, PLCB1, BPHL, SLC35A3,
PELI2, TMPRSS4, FLAD1, COQ8B, OOSP4A, OR9H1, DCPH1, ITGA1, TRIML2, LEUTX, SFRP4, PELO, MARVELD2, RPL37, DGKH, GRPR, PGBD2, PRL, GPR137B, OR2A42, COQ10B, GZMK, CEP164, LDB2, PHB1,
CHMP7, CCDC175, SERPINB3, SPATA19, NYX, CFAP126, RAB27B, LRAT, AEN, CSDC2, HOXA6, GPR65, PLAC1, INPP1, GLB1L3, ARL9, TAAR6, CHRNA9, CRISPLD1, SSB, DNPEP, CCDC179, LMOD3, PCDHGA4, KCTD20,
AAR2, ZNF621, POU1F1, PRAMEF10, NOX4, STAMBPL1, DYNC2LI1, ABT1, KLRB1, TNXB, CORO7-PAM16, MGME1, SMAD1, PNN, CNPY4, DNAJB13, KRTAP5-10, SEMG1, HVCN1, RPA4, PCDHGB2, DTWD2, PLA2G4A, TMEM150B, ZKSCAN3,
TAF6, OR4D10, OR4D11, ECM2, ANKRD36, ALOX15B, EXOSC3, GLTPD2, CHRM5, AKR1A1, DAZAP2, RCC1, C4BPB, GSTO1, LARP1B, OR5AC2, DNAJB1, ANXA1, LANCL1, OR4M1, HOXD11, AMPD2, CD37, ZNF483, ZNF484,
IDNK, OSBPL10, KRTAP4-8, ZNF160, HACD3, NDUFB5, ANKRD49, SLC10A7, CYP4A22, SPAG1, P4HTM, ADCYAP1, ZC4H2, RAD52, STK31, IFT80, MYO16, RASSF3, SLC43A3, OR51T1, MUC20, NPIPA5, SPDYE11, OR52B4, MROH2B,
KNSTRN, LY6G6F, KRTAP4-11, SLC26A11, FAM221A, ARHGEF10, SEPSECS, UFC1, MRPL54, KRT28, NCF2, OR2B6, SCOC, DIS3L, TSG101, THAP5, PPP1R9A, DEFB103A, TMEM144, PIGL, GMEB2, IFT22, SNX21, PYDC2, LCA5,
VIM, ESM1, PIK3CG, KRTAP22-1, DTX4, DTX2, NUP205, ZFP2, RGS21, PNPLA8, NPIPB7, SLC22A8, HADH, MRPS33, F8, VSIG1, MYL10, COMMD4, SPRR2A, DPP6, TNNC2, CXCL10, PLEKHA2, RIPK4, CRYBG1,
SNU13, CYRIA, REXO5, TCIM, PLAAT1, GARIN1A, IHO1, H2AC7, OR52P1, SPDYE12, NPIPB12, NICOL1, TMT1A, MBD3L2B, SSU72L2, SPMAP1, CT47C1, KRABD5, SRBD1, GSDMC, GCNT3, RAB33B, ZNF304, OR2T35, ZNF410,
TMEM252, KRTAP3-1, IFT43, ANKDD1B, PDHA2, RFPL4B, LSM8, CKMT1A, CKMT1B, RPAIN, GNE, AGAP3, ARL13A, MAPKAPK2, FBXO40, KIAA1210, MRPL19, DDX25, CCL15, OR52K1, TRIM58, SNURF, CPA2, SPO11, KLF5,
NOX5, KIF7, CLRN1, VNN1, KLHL5, GPR15, PLXNC1, SLC14A2, RBMXL3, KRTAP19-5, OLR1, PHC1, IL13RA2, DYTN, GBA3, BOLL, ACLY, TRIM23, DNAJC24, DNAJC21, ARHGEF9, PARL, ADGRF4, GLRX, CYP4Z1,
NCAPG, ANKRD1, ST18, SMG8, SH3YL1, OR14A2, LOXL1, OR10T2, MYRIP, KAT2B, OR4E1, TMEM222, SNAI2, KCNU1, GORASP2, LGALS3, MID1IP1, TTC8, MMP26, LBX1, SEC24A, STX7, PFDN2, OR4C15, INIP,
OR1L1, ATF6, ALDH16A1, OR12D2, GIMAP4, UCN3, CACNA1C, DCDC1, DUSP11, IL5RA, IPCEF1, PCDHB8, NDST4, SLMAP, MAGEA8, ACTG2, MAGEB10, LCE1C, NOTO, MBNL2, FSIP2, P2RY1, NSMCE1, MALSU1, MOSPD3,
OR5H1, RAB43, POMC, PTPRU, IFIT5, ACMSD, DSG1, LRP12, TIPE3, CNOT2, CCDC126, PPM1E, GTF2E1, COX8C, GPSM2, MYC, FRMD4A, TMPRSS2, RGMB, JADE3, OTUD3, TNNC1, YIPF4, RALGAPB, MEAK7,
H2AC25, MINDY4B, SERTM2, NHERF4, ARHGAP11A-SCG5, UPK1B, OR1S1, TRIML1, IL18RAP, PLAC8L1, GRID2IP, MMAB, SLC38A3, SREK1, OR4D6, HNRNPA3, CHST12, RRM1, ZC3H12D, ITGB5, SAMD9, PCDHA13, RMDN1, CNGB3, CAPZA1,
OR2F1, RPS23, TRIM50, CLEC4G, MTIF2, ADAMDEC1, CNKSR2, RB1, KLHL7, SERPINB11, EFCAB9, SYNM, ZNF3, ALPK3, TFAP2B, FEZF1, MIA3, SPATS2L, ZNF676, ACSM5, FAM47C, FZD9, LPAR6, PLOD1, ARMCX5,
UBB, VCAM1, OR5AK2, APOL6, EIF3CL, GPRC5C, GNB2, KRTAP9-3, GPR171, DCAF15, NLRP5, MAP4K4, EFR3A, CYP4B1, DZIP3, ST8SIA5, NCK2, BRPF3, UGCG, GAP43, PTCHD4, NRXN1, PLEKHM2, RNF6, MLNR,
PKN1, TDRD3, PLSCR4, HAS2, ROBO2, UNC45A, TRIM74, GPR22, MFAP5, C1GALT1C1, ASB12, XCL2, NOL6, DDR1, LARS2, SPICE1, THRAP3, MCM4, SGPP2, LIX1L, TGIF2LY, PCDHB7, TMTC3, CPNE3, PRMT1,
MTDH, RAB9B, RBM11, ZNF18, ZACN, PSMA6, SRR, ZNF99, COL10A1, LRFN3, GAPVD1, TNFSF13B, AXDND1, UGT2A3, UGT2A2, OR51B6, ARHGAP5, PRKCI, SETDB2, CABYR, SAA4, GPR82, SLC35A1, CLVS1, ATP6V1G2,
SPATA21, LYPLAL1, SLC25A4, USP40, LMNTD1, OR9G4, OR2T5, FKBP6, NFIA, MACROH2A2, SMIM40, H2BC5, PLAAT4, TLCD3B, NOPCHAP1, TRMT9B, TAFA4, POU2AF2, PRRT1B, CIMIP4, PGCKA1, OR52N5, WDR17, CLEC4A, CHCHD5,
STIM1, AARD, WDR3, KRTAP19-3, SLC19A1, ADAMTS19, METTL21C, DCLRE1B, TCAF1, CRLS1, BTK, ENPEP, SEMA6D, PDE6C, BCL2L2-PABPN1, CD2, PLEKHG7, RPL36A, TMEM179, ZNF445, RANGRF, ACYP1, COMMD5, GCNA, LOC101928965,
SLC60A2, NSRP1, PRKAR2A, PHACTR1, ERGIC2, PDE11A, ABI2, PPFIA4, MOB4, PGR, OSGEPL1, ZYG11B, FSHB, TTC14, SERPINA9, HTN1, KDM4D, ADNP2, PRAMEF14, ARL4A, MT2A, COPS7A, ATP2C1, PLSCR2, LRRC41,
POLDIP3, DUSP21, TIGIT, MRPL44, KPNA7, DEFB116, GPAM, BAG2, FZD6, FGF13, OR56B1, RHAG, PTBP2, PARP15, NOL11, KRTAP9-8, KRTAP9-4, GALNT6, SLC25A27, CCDC82, OR56A5, STK35, UTP6, TSHZ1, QRSL1,
ATOH1, C1D, STX8, CWC15, RTN4IP1, TRAF3IP2, TGFBR2, OR1L6, DTX3L, MATR3, MED7, OR10A6, IQCC, CRISP1, PKD1L3, SLC46A1, USP25, ARHGEF7, GRHL2, GUK1, VPS45, IFIT2, FAM43B, ZIC1, CDK7,
LECT2, GTF2E2, UBTFL1, CFAP52, DYNAP, RNF185, TAF15, CYP39A1, TSPAN1, RAB36, SRPK2, SLC2A5, AKNA, STX11, CNNM1, FKBP7, FAM13B, SELE, SQOR, RFLNB, FYB1, TLCD4, ATP23, PRAMEF13, CFAP299,
IFNAR2-IL10RB, SPICP3, NGLY1, ENOX2, PKHD1L1, IFI44, LHFPL3, SERPINB13, RGSL1, PLRG1, HBE1, TBK1, ANXA3, SLC10A5, HEXIM2, KCNJ5, CPNE6, LTBP4, TNFRSF19, OR51B5, WBP11, ZMYM6, HBG2, H1-7, OR14L1,
CT45A8, FCER1G, ITCH, FAM151A, MCCC1, OR8J2, COX5A, TRMT112, CRCP, TP63, RHBDD2, HLA-DQA2, SIRPD, TAS2R20, OR5W2, RPS21, TRIM59, NREP, CLASRP, CDH15, AKNAD1, TPSB2, OTUB1, POLR3G, HOXD4,
RBCK1, TMEM207, TBC1D19, NAALADL2, LYG1, DDB2, CT55, ERICH5, CNTF, PCTP, ALDH1L1, WDR70, AGO3, PHYHD1, LDLRAD4, KCNJ15, LACTB, OR2H1, GRIK5, ATP6V1C1, TAS2R40, NMRK2, DNAH9, MEIOB, PPP6R3,
TRIM64C, SPINT2, AMPD1, AREG, PRDX5, GRM3, SNRNP70, ALDH8A1, FAM9B, RAD50, MPP7, SUMF2, ASS1, CYP27B1, ATG4D, CFLAR, NT5E, TIMMDC1, KIF24, COPG1, CBY1, PPT2, NAA15, CLCC1, PRKAB2,
FAM3C, NME2, KRCC1, UNC13B, CAPNS1, TMEM248, PCDHB9, LIPH, NIPSNAP3B, ZBTB5, ARID3B, IFNA8, IFT140, HABP2, EIF2AK1, PPP1R15A, ATP13A3, PEX5, PTPRA, PPP1R42, RERG, PPIL2, ZNF575, ZNF578, CENPC,
PPP2R1A, WDPCP, OSCP1, CCDC125, SPDYE17, GKN2, ADPRH, ZNF460, ZNF680, SOAT2, UGT2A1, KGD4, PDCD6IP, OR4A5, SPATA31C1, TUBGCP5, SUDS3, HEXD, CRAMP1, H2AL3, CAVIN4, ZNF723, MEIOC, OTULIN-DT, OR5BS1

Set: TLX2
T-cell leukemia homeobox 2. This gene is a member of an orphan homeobox-containing transcription factor family. Studies of the mouse ortholog have shown that the encoded protein is crucial for the development of the enteric nervous system; in humans, loss-of-function may play a role in tumorigenesis of gastrointestinal stromal tumors. [provided by RefSeq, May 2010] (NCBI Entrez Gene Database, 3196)
Link: https://ncbi.nlm.nih.gov/gene/3196
